Organism: Homo sapiens
Source: ChEA3 tissue library, innate immunity
Content: genes co-expressed with the factor in samples of this tissue

Co-expressed genes (300):
SCFD1, AC009237.8, COX6CP17, AC069063.2, RP11-248J23.7, RP11-708L7.9, CBLL2, RP11-349G13.3, HMGN2P31, RP11-641C17.3, RP11-392O18.2, RP11-116B19.2, ELMO2P1, SNRPGP5, RPL34P22, RP11-180P8.5, RPS3AP33, OSTCP8, RP11-1006G14.3, MRPS18BP2, OR7E102P, GTSF1L, AC008427.2, RP11-624D20.1, NDUFA5P11,
RP11-536P16.5, RP11-239C9.1, RP11-639F1.3, RP11-417N10.3, BDP1P, MAGEA8, RP11-763B22.11, RP1-300I2.2, RBPJP6, RP11-479O9.3, RP11-298C3.2, TMEM225, RP11-54F2.1, TLCD4-RWDD3, MRPL49P1, IGLV1-44, RP11-401E9.3, RP11-1275J23.3, LL0XNC01-221F2.2, ZNF573, TUFMP1, TDRD15, CTD-2562G15.2, AC092610.12, PPIAP16,
AC069513.1, TRMT1L, RP11-152C15.1, RP11-137N23.1, GRK6P1, LINGO4, BLOC1S5, ZNF123P, EIF4EP1, ZNF350, AC006539.2, RP11-758G22.2, KRT8P15, RP11-83M16.3, ZNF80, RP11-809N8.5, TRAJ60, RP11-48B14.1, RP11-55J15.2, AP1B1P1, BPIFC, RP11-40A7.2, MRAP, RP11-435F17.3, HSPBAP1,
EBAG9, RP11-359H3.1, NRN1L, RP11-219G10.1, OSTCP1, RPS13P2, BX004987.1, RPL5P4, RP11-665C16.1, ODCP, AC213203.1, ELOA3DP, CFAP57, ATP5PDP4, AGGF1P8, RP3-348I23.3, ARHGEF19, AC016753.1, UBA52P7, RP11-130L8.3, ZNF808, RP5-1099D15.1, PRKAG3, RP11-848P1.9, GAPDHP25,
RP11-548K12.6, VIPAS39, RP11-345P4.6, VRTN, WRAP53, ZNF19, SP110, RP11-65E22.2, RFTN1P1, EEFSEC, RSPO1, HNRNPA1P55, H3P16, BBS12, APLF, ULK4P1, ZNF226, TUBA3D, AC009022.1, IQCH, NUP54, TFF2, SWT1, ANAPC10, GIN1,
WASHC4, KLKP1, PIBF1, ZBTB14, DLAT, RP11-1012A1.4, ZNF841, ZNF200, ZNF354A, DMXL1, BCAP29, RP11-638I2.10, ALG1L1P, RP11-177B4.1, DDX59, NAP1L4P1, TRAF2, BRF2, AC011330.5, RP11-708L7.7, RP11-490K7.1, DDX20, RP11-267J23.4, TBC1D25, PIGO,
MARK2P4, ZNF552, SLFN12, ZNF599, ZSCAN16, KCTD18, RP11-474D14.2, KRCC1, AC136289.1, FAM114A2, HNRNPCP3, RPSAP45, MED21, RP11-236F9.2, ABRA, RASGEF1C, RPL3P9, WDR70, USP25, SP100, HNRNPA1P33, RP5-867C24.1, VRK2, HNRNPA1P15, ZNF615,
CH17-262O2.1, AC005300.5, ZBTB24, TMEM167B, CRYZL1, TBK1, G6PC2, RNLS, COA1, CDADC1, PANK4, ZNF44, GTF2H2C_2, EXOC1, PTER, ULK4P3, RAB11FIP1P1, RP11-209A2.1, ADGRF3, FAM151B, OAZ3, RPS4XP8, AP5M1, VPS4B, TTC12,
L1TD1, RPS18P12, ITSN2, STAT3, CTD-2245F17.3, ZKSCAN4, TNPO3, SULT2B1, LINS1, C6orf47, URGCP, SWAP70, RPL13P2, NPM1P21, AKAP10, VIL1, ZNF681, ZNF816, RP11-208G20.2, DERA, MORC3, USP15, RP11-745A24.2, ZNF136, ZNF17,
MTMR8, ABC13-48559800H2.1, MTX1LP, EXOC2, NBPF13P, RNF207, ZMYM1, ZNF616, ABITRAM, PALB2, IGHV4-61, PLEKHF2, RSU1P2, UBE4A, FBXO7, IL12RB1, NEK10, RP2, RP4-809F4.1, RP11-745A24.1, FOXO1, RNF14, ELK4, RP11-506B6.7, R3HCC1L,
SLC25A24, AMER1, BCAS3, MCMBP, TBCCD1, TAMM41, BRCC3, SLC30A6, ZNF680, PIGP, WDR5B, RHOT1, SMCR8, RP11-606M12.1, C8orf44, GALNT7, ELF3, WNT4, TYRO3P, PSPHP1, L3HYPDH, RXRB, SGK3, B2M, IRF2,
ZNF235, DUX4L45, RBM11, PLIN1, RPL23AP75, RP5-864K19.6, IGHV4-39, RASSF3, BNIP2, RAB10, CRYBA1, ERCC5, TERB2, WDR55, ANKRD52, KRT19P2, BAG4, RPSAP36, RP11-686D22.3, POLK, FKBPL, GTF2H2B, VPS26C, ZNF600, IGKJ3

Transcription factor: ZNF879 (zinc finger protein 879)
